taf7
Homo sapiens, Harmonizome dataset GeneRIF Biological Term Annotations

TAF7 RNA polymerase II, TATA box binding protein (TBP)-associated factor, 55kDa. The intronless gene for this transcription coactivator is located between the protocadherin beta and gamma gene clusters on chromosome 5. The protein encoded by this gene is a component of the TFIID protein complex, a complex which binds to the TATA box in class II promoters and recruits RNA polymerase II and other factors. This particular subunit interacts with the largest TFIID subunit, as well as multiple transcription activators. The protein is required for transcription by promoters targeted by RNA polymerase II. [provided by RefSeq, Jul 2008] (NCBI Entrez Gene Database, 6879)

Set type: biological term
Association: gene-biological term associations from literature-supported statements describing functions of genes
Measurement: association by literature curation

Genes (11):
- BRD4 (bromodomain containing 4)
- CCNA2 (cyclin A2)
- CCND1 (cyclin D1)
- CCNT1 (cyclin T1)
- CCNT2 (cyclin T2)
- CDK7 (cyclin dependent kinase 7)
- CDK9 (cyclin dependent kinase 9)
- GTF2H4 (general transcription factor IIH subunit 4)
- TAF1 (TATA-box binding protein associated factor 1)
- TAF7 (TATA-box binding protein associated factor 7)
- TBP (TATA-box binding protein)
